Organism: Mus musculus
Source: Gene Ontology annotations
Aspect: biological process
Evidence codes: IDA direct assay; IEA electronic annotation; IMP mutant phenotype; ISO sequence orthology

Genes annotated directly (3):
- Plscr1 (phospholipid scramblase 1): involved in, IDA PMID:12509439
- Ptdss2: acts upstream of or within, IMP (occurs in fibroblast) PMID:12361952 | involved in, IEA; ISO
- Ptdss1: involved in, IEA; ISO

GO term: phosphatidylserine biosynthetic process
The chemical reactions and pathways resulting in the formation of phosphatidylserines, any of a class of glycerophospholipids in which the phosphatidyl group is esterified to the hydroxyl group of L-serine.
Identifier: GO:0006659
Synonyms: phosphatidylserine anabolism; phosphatidylserine biosynthesis; phosphatidylserine formation; phosphatidylserine synthesis
Parent terms: is a phosphatidylserine metabolic process; is a modified amino acid biosynthetic process; is a glycerophospholipid biosynthetic process
